Transcription factor: HES3 (hes family bHLH transcription factor 3)
Species: Homo sapiens
Database: ChEA3 tissue library, other lower GI
Content: genes co-expressed with the factor in samples of this tissue

Co-expressed genes (300):
CH17-53B9.4, DEFB127, MICC, OR6N2, RP11-737F10.1, OR2T27, OR4F14P, RP11-866E20.1, AC139712.2, TAS2R16, KRTAP12-3, LL0XNC01-37G1.2, RPS27P20, TEX13A, RP11-356K22.1, RP4-614C10.4, TFAMP2, RP11-412B14.2, RPS23P3, RP11-13L2.1, KRTAP10-8, OR11H2, PRYP4, IGLCOR22-2, OR5M7P,
RP5-1024G6.9, RP11-626K17.5, KRTAP6-3, KRTAP9-8, CH507-254M2.5, CSN3, RP11-728L1.1, CH507-254M2.4, OR3A4P, CLRN2, OR10P1, OR10Z1, OR1I1, MTCL1P1, OR51G2, PYY3, SUN5, OR8I2, TEX28, KRTAP21-4P, RP11-432M24.4, OR7D4, OR13H1, EIF4A1P3, KRT17P3,
PPIAP1, RP11-549A6.1, RP11-511B23.4, KRTAP10-12, OR4E2, ICE2P2, PDCL2P2, RPL37P4, IQCF2, OR2T4, GFRA4, OR4C10P, PGBD4P8, AC034198.7, RPTN, RP5-1173P7.1, CIMIP4, ECM1P1, RP11-76N22.1, SSU72P6, ASB10, RP3-431A14.4, AC092933.3, PPP1R26P2, SPATA31A5,
OR2G3, SNRPCP15, SSX8P, OR4X2, ACTR3BP2, OR52A1, AP001331.1, OR2A41P, AC128677.3, NF1P7, IFNWP9, KRTAP12-2, ZNF679, OR2T35, OR52M1, AC006483.5, SPPL2C, OR2L9P, OR51F2, XTBD1P3, DAZ1, RP11-99E15.3, MAPK6P4, SPATA19, CTD-2311B13.10,
AF238380.8, LCE4A, NEK4P3, RPL37P10, CTB-83J4.3, RP11-1360M22.10, RP11-274E6.1, PRELID3BP10, SPATA16, FTHL18P, AC008834.2, RP11-326K13.2, RP11-617O8.1, TRAPPC2P4, BP-2168N6.3, RP11-64C12.9, CTD-2593A12.3, CTD-2351A8.1, OR1D5, ABC12-47043100G14.2, ABC8-43014700C16.1, ABC9-43961700F1.1, ABHD17AP7, AC004074.4, AC004866.1,
AC004911.2, AC005042.1, AC005176.3, AC005626.3, AC006070.12, AC006133.3, AC006335.10, AC006335.6, AC006366.3, AC006499.9, AC006548.26, AC006989.2, AC007274.2, AC007274.5, AC007322.1, AC007322.3, AC007322.5, AC007322.7, AC007742.3, AC007967.3, AC008173.1, AC008622.1, AC008641.1, AC008746.9, AC008984.5,
AC009121.1, AC009161.1, LINC03052, AC009237.4, AC009237.6, AC009480.4, AC009491.1, AC009892.2, AC009945.4, AC009947.2, AC009947.5, AC009969.1, AC010086.5, AC010141.4, AC010141.6, AC010141.8, AC010154.2, AC010468.3, AC010518.2, AC010518.3, AC011233.2, AC011380.1, AC012078.2, AC012363.1, AC013403.13,
AC013442.1, AC015818.6, AC016734.1, AC017019.1, AC017080.1, AC018880.2, AC018892.8, AC018902.1, AC022210.1, AC023274.4, AC026449.1, AC027124.3, AC037482.2, AC053503.2, AC055866.1, AC063956.1, AC063956.2, AC069157.1, AC069499.1, AC073130.2, AC073143.1, AC073987.2, AC074033.1, AC078974.2, AC079150.2,
AC079907.1, AC083939.1, AC087499.8, AC087651.2, AC090955.5, AC091304.1, AC092578.1, AC097463.2, AC097499.2, AC098784.1, AC103563.3, AC103563.6, AC104581.1, AC105009.1, AC105443.2, AC106883.1, AC107399.1, AC109638.1, AC112719.1, AC114755.2, AC114814.2, AC126407.1, AC127391.3, AC133104.2, AC136352.1,
AC137675.1, AC139712.1, AC140725.8, ACTR3BP6, AE000659.41, AF196972.10, AF228730.5, AF254982.2, AF277315.19, AGPAT5P1, AKR1B1P4, AL031601.4, AL049872.1, AL050303.12, AL133475.1, AL135842.1, AL138751.1, AL158839.1, AL162151.3, AL162426.1, AL356135.1, AP000350.8, AP000351.4, AP000457.2, AP001342.1,
AP001888.1, AP006288.1, ARF4P3, ARL2BPP10, ART2BP, ATG4AP1, ATP6V0E1P4, B3GNTL1P2, B4GALNT2P1, BOD1P2, BPY2DP, BRK1P2, BTG4P1, BX682235.1, C2orf69P4, CA5AP1, CCDC166, CCDC34P1, CDRT15P2, CDY12P, CDY13P, CDY14P, CDY15P, CDY17P, CDY18P,
CDY19P, CDY1B, CDY20P, CDY23P, CDY2B, CDY3P, CDY5P, CDY6P, CDY8P, CDY9P, CFTRP1, CFTRP2, CH17-132F21.4, CH17-184J24.2, CH17-184J24.3, CH17-184J24.4, CH17-184J24.5, CH17-212P11.6, CH17-219N22.1, CH17-220P3.1, CH17-220P3.2, CH17-220P3.3, CH17-223I5.10, CH17-223I5.7, CH507-154B10.3
